# organelle transport along microtubule

Organism: Rattus norvegicus
Source: Gene Ontology annotations
Aspect: biological process
Evidence codes: IBA biological aspect of ancestor; IEA electronic annotation; IMP mutant phenotype; ISO sequence orthology

The directed movement of an organelle along a microtubule, mediated by motor proteins. This process begins with the attachment of an organelle to a microtubule, and ends when the organelle reaches its final destination.

Genes annotated directly (7):
- Arhgap21 (Rho GTPase activating protein 21): involved in, IBA; IEA; ISO
- Borcs5 (BLOC-1 related complex subunit 5): acts upstream of or within, ISO | involved in, IBA; IEA; ISO
- Cdc42 (cell division cycle 42): involved in, IMP PMID:20525016
- Tuba1a (tubulin, alpha 1A): involved in, ISO
- Copg1 (coat protein complex I subunit gamma 1): involved in, IMP PMID:20525016
- Hps1 (HPS1, biogenesis of lysosomal organelles complex 3 subunit 1): involved in, ISO
- Kif28 (kinesin family member 28): involved in, IMP PMID:21693574; IEA

Further genes annotated to more specific terms (88):
- Actr1a (actin related protein 1A)
- Uchl1 (ubiquitin C-terminal hydrolase L1)
- Cln3 (CLN3 lysosomal/endosomal transmembrane protein, battenin)
- Bloc1s5 (biogenesis of lysosomal organelles complex 1 subunit 5)
- Bloc1s2 (biogenesis of lysosomal organelles complex-1, subunit 2)
- Hsbp1 (heat shock factor binding protein 1)
- Sun1 (Sad1 and UNC84 domain containing 1)
- Hdac6 (histone deacetylase 6)
- Rhot1 (ras homolog family member T1)
- Mreg (melanoregulin)
- Pex14 (peroxisomal biogenesis factor 14)
- Actr10 (actin related protein 10)
- Rnf135 (ring finger protein 135)
- Dctn3 (dynactin subunit 3)
- Map2k1 (mitogen activated protein kinase kinase 1)
- Ap3d1 (adaptor related protein complex 3 subunit delta 1)
- Sun2 (Sad1 and UNC84 domain containing 2)
- Wasf1 (WASP family member 1)
- Rhot2 (ras homolog family member T2)
- Syne2 (spectrin repeat containing nuclear envelope protein 2)
- Bloc1s4 (biogenesis of lysosomal organelles complex 1 subunit 4)
- Capzb (capping actin protein of muscle Z-line subunit beta)
- Rab1a (RAB1A, member RAS oncogene family)
- Bicd2 (BICD cargo adaptor 2)
- Bicd1 (BICD cargo adaptor 1)
- Agbl4 (AGBL carboxypeptidase 4)
- Ap3s2 (adaptor related protein complex 3 subunit sigma 2)
- Fyco1 (FYVE and coiled-coil domain autophagy adaptor 1)
- Ap3b2 (adaptor related protein complex 3 subunit beta 2)
- Hap1 (huntingtin-associated protein 1)
- Kif1a (kinesin family member 1A)
- Ap3m2 (adaptor related protein complex 3 subunit mu 2)
- Nefh (neurofilament heavy chain)
- Kif5b (kinesin family member 5B)
- Kif1c (kinesin family member 1C)
- Map6 (microtubule-associated protein 6)
- Actb (actin, beta)
- ENSRNOG00000062839
- Htt (huntingtin)
- Dync1i1 (dynein cytoplasmic 1 intermediate chain 1)
- Prkcz (protein kinase C, zeta)
- Map1b (microtubule-associated protein 1B)
- Armc10 (armadillo repeat containing 10)
- Sybu (syntabulin)
- Madd (MAP-kinase activating death domain)
- Kif13a (kinesin family member 13A)
- Kif13b (kinesin family member 13B)
- Bicdl2 (BICD family like cargo adaptor 2)
- Ap3b1 (adaptor related protein complex 3 subunit beta 1)
- Tmem201 (transmembrane protein 201)
- Bloc1s1 (biogenesis of lysosomal organelles complex-1, subunit 1)
- Bloc1s6 (biogenesis of lysosomal organelles complex 1 subunit 6)
- Pafah1b1 (platelet-activating factor acetylhydrolase 1b, regulatory subunit 1)
- Armcx3 (armadillo repeat containing, X-linked 3)
- Armcx2 (armadillo repeat containing, X-linked 2)
- Kif5a (kinesin family member 5A)
- Ap3s1 (adaptor related protein complex 3 subunit sigma 1)
- Spast (spastin)
- Armcx1 (armadillo repeat containing, X-linked 1)
- Capza1 (capping actin protein of muscle Z-line subunit alpha 1)
- Bloc1s3 (biogenesis of lysosomal organelles complex-1, subunit 3)
- Dctn4 (dynactin subunit 4)
- Ubb (ubiquitin B)
- Ap3m1 (adaptor related protein complex 3 subunit mu 1)
- Kif1b (kinesin family member 1B)
- Dtnbp1 (dystrobrevin binding protein 1)
- Trim46 (tripartite motif-containing 46)
- Agtpbp1 (ATP/GTP binding carboxypeptidase 1)
- Kifc1 (kinesin family member C1)
- Dctn2 (dynactin subunit 2)
- Rasgrp1 (RAS guanyl releasing protein 1)
- Kifbp (kinesin family binding protein)
- Nefl (neurofilament light chain)
- Hif1a (hypoxia inducible factor 1 subunit alpha)
- Mgarp (mitochondria-localized glutamic acid-rich protein)
- Snapin (SNAP-associated protein)
- Get4 (guided entry of tail-anchored proteins factor 4)
- Dctn6 (dynactin subunit 6)
- Dctn5 (dynactin subunit 5)
- Dctn1 (dynactin subunit 1)
- Trak2 (trafficking kinesin protein 2)
- Vamp7 (vesicle-associated membrane protein 7)
- Mapt (microtubule-associated protein tau)
- Nde1 (nudE neurodevelopment protein 1)
- Ndel1 (nudE neurodevelopment protein 1-like 1)
- Kifc2 (kinesin family member C2)
- Armcx6 (armadillo repeat containing, X-linked 6)
- Trak1 (trafficking kinesin protein 1)

Identifier: GO:0072384
Synonyms: microtubule-based organelle localization
Parent terms: is a transport along microtubule; is a establishment of organelle localization
Child terms with annotated genes: nuclear migration along microtubule (16); peroxisome transport along microtubule (1); vesicle transport along microtubule (44); mitochondrion transport along microtubule (32); minus-end-directed organelle transport along microtubule (4); plus-end-directed organelle transport along microtubule (3)
